# MP_ABNORMAL_MOTOR_COORDINATION_BALANCE

Organism: Mus musculus
Source: MSigDB 2026.2.Mm, Mammalian Phenotype Ontology

altered ability of an animal to maintain skillful and effective interaction of movements or maintenance of equilibrium

Members (879):
1600014C10Rik, 2310039L15Rik, 2310061I04Rik, Aaas, Aadat, Aars1, Abca2, Abcd1, Abcd2, Abcd3, Abcg8, Abhd12, Abl2, Acbd5, Acer3, Ache, Acp2, Acsl6, Actb, Adam11, Adam18, Adam22, Adam23, Adamts4, Adamts7,
Adck2, Adcy5, Adgrg1, Adgrg6, Adnp, Adra1d, Aff1, Afg3l2, Aga, Agbl1, Agl, Agrn, Agtpbp1, Aifm1, Ak9, Akap5, Akr1c14, Aldh5a1, Alg2, Alpl, Als2, Anapc7, Ank1, Ank2, Ank3,
Ankfn1, Ankfy1, Ano8, Anp32e, Anxa11, Ap1g1, Ap1s2, Ap4b1, Apc2, App, Araf, Arcn1, Arf2, Arhgap10, Arhgap32, Arid1b, Arl6ip5, Arsa, Arv1, Arx, Asah1, Aspa, Astn1, Atcay, Atf2,
Atg4b, Atm, Atp13a2, Atp1a2, Atp1a3, Atp1b2, Atp2a2, Atp2b1, Atp2b2, Atp6v0a1, Atp6v0a4, Atp7a, Atp7b, Atp8a2, Atxn1, Atxn2, Atxn3, Atxn7, AU040320, Avp, B3galt2, B4galt2, Bace1, Barhl2, Bbs2,
Bbs4, Bckdk, Bdnf, Bhlhe22, Bicd2, Bloc1s4, Bloc1s5, Bloc1s6, Bmal1, Bmi1, Bmp7, Borcs7, Brinp1, Bsn, Btbd9, C1ql2, C1ql3, C9orf72, Cachd1, Cacna1a, Cacna1c, Cacna1g, Cacna2d2, Cacnb4, Cacng2,
Cadps2, Calb1, Calb2, Camk2a, Camk2b, Camk4, Camkmt, Camta1, Canx, Capza2, Car8, Catsperz, Cbln1, Cckbr, Ccl2, Ccl3, Ccn4, Ccr10, Ccr9, Cd44, Cdh23, Cdh4, Cdk4, Cdk5r1, Cdkl5,
Cdkn2c, Celsr3, Cend1, Cep170b, Cep43, Cers1, Cers5, Cers6, Cfap276, Cfl2, Chchd10, Chchd2, Chd6, Chd7, Chn1, Chp1, Chrnb2, Cib2, Cib3, Cimap1d, Cit, Ciz1, Clcc1, Clcn1, Clcn3,
Cldn11, Cldn12, Cldn19, Clic5, Clip2, Cln3, Cln8, Clp1, Clrn1, Clta, Cmah, Cnp, Cntn1, Cntn6, Cntnap1, Cntnap2, Cntnap4, Coa8, Col1a1, Coq8a, Cox6a1, Cp, Cpe, Cpeb4, Cplx1,
Cplx2, Crebbp, Csf1r, Cstb, Ctnna2, Ctnnb1, Ctnnd2, Ctsa, Ctsd, Ctsf, Cul3, Cwh43, Cyba, Cybb, Cycs, Dab1, Dao, Dbnl, Dcaf6, Dcc, Dctn1, Ddc, Ddhd2, Dgkg, Discn,
Dlg4, Dlgap4, Dmd, Dmrt3, Dnajc5, Dnase1l1, Dner, Dnm1, Dock3, Drd1, Drd2, Drd3, Drd4, Drg2, Dscam, Dst, Dtna, Dync1h1, E2f5, Ebf2, Eef1a2, Eef1b2, Eefsec, Efnb3, Egr2,
Egr3, Eif2b4, Eif2b5, Elavl3, Elavl4, Elfn1, Elovl6, Elp1, Elp6, Emd, Eml1, En1, En2, Enho, Eogt, Epb41l3, Epg5, Epgn, Epha10, Epha4, Epm2a, Eps8, Ercc1, Ercc6, Ermn,
Espn, Etv1, Etv4, F3, Fa2h, Faah, Faf1, Fam20c, Fas, Fastkd5, Fbxo10, Fbxo41, Fev, Fgf14, Fgf3, Fgf7, Fgfr2, Fig4, Fign, Fmr1, Folh1, Foxa2, Foxg1, Foxi1, Foxp2,
Foxs1, Frrs1l, Frzb, Fuca1, Fus, Fxr2, Fzd4, Fzr1, Gaa, Gabra1, Gabrb3, Gabrg2, Gal3st1, Galc, Galnt14, Gars1, Gas1, Gas7, Gbx1, Gcdh, Gch1, Gdap1, Gdf15, Gfi1, Gigyf2,
Gipr, Git1, Gjb1, Glb1, Gli2, Glra1, Glrb, Gm2a, Gmfb, Gnao1, Gnaq, Gnas, Gnb1, Gnptab, Golga2, Gpr37, Gpr37l1, Gpr88, Gramd2b, Gria2, Gria3, Grid2, Grin1, Grin2a, Grin2b,
Grin2c, Grin2d, Grin3b, Grm1, Grm2, Grm5, Grm7, Grm8, Grn, Grxcr1, Gt(ROSA)26Sor, Gtf2ird1, Hadha, Hapln1, Hax1, Hcn2, Hecw1, Herc1, Herc2, Hexa, Hexb, Hfe, Hgs, Hgsnat, Hipk2,
Hipk4, Hmbs, Hmx3, Hnrnph2, Hnrnpu, Hoxc10, Hprt1, Hsd17b1, Hsd17b2, Hsd17b4, Hspb8, Hspd1, Htr2c, Htr7, Htra2, Htt, Hydin, Idh3b, Ifit2, Ifitm1, Ift56, Igdcc3, Ighmbp2, Iglon5, Igsf11,
Il10, Ilkap, Immt, Inhbb, Inpp4a, Inpp5a, Ip6k3, Ipp, Ireb2, Itga8, Itpa, Itpr1, Itsn1, Jag1, Jakmip1, Jhy, Jph3, Jup, Kalrn, Kansl1, Kcna1, Kcna2, Kcnc1, Kcnd3, Kcne1,
Kcnj10, Kcnj11, Kcnj15, Kcnj6, Kcnk3, Kcnma1, Kcnn2, Kcnq1, Kcnv1, Kel, Kif14, Kif1a, Kif1b, Klc1, Klf7, Klf9, Klhl1, Kmt2d, Kndc1, Ky, L1cam, Lama2, Lama4, Lamb1, Ldb3,
Lepr, Lgi4, Lhfpl5, Litchi, Lmna, Lmx1a, Lnpep, Lpar5, Lpgat1, Lpin1, Lpin2, Lrp2, Lrrc4b, Lrrc7, Lrrk2, Lrtm2, Lsamp, Ltn1, Lynx1, Lyst, Mafg, Mag, Maoa, Map1a, Map1b,
Mapk10, Mapk6, Mapk8ip2, Mapt, Marveld1, Matr3, Mbd5, Mbp, Mcoln3, Mcub, Mdga2, Mdk, Mecp2, Met, Mettl3, Mfsd2a, Mgat2, Micu1, Mid1, Minar2, Mir145a, Mir592, Mirc35hg, Mmaa, Mmp24,
Morc2a, Mplkip, Mpz, Msi1, Mtcl1, Mtmr14, Mtmr9, Mto1, Musk, Myh10, Myo15a, Myo1h, Myo5a, Myo6, Myo7a, Myo9a, Myt1l, Naglu, Napa, Napb, Ncoa1, Ndn, Ndrg1, Ndufs4, Nek11,
Nes, Neurod1, Neurod2, Neurod4, Nf1, Nf2, Nfix, Ngfr, Ninj1, Nkx2-1, Nkx6-2, Nlgn3, Nlk, Nme3, Nos1, Notch3, Nova1, Nox3, Noxo1, Npas3, Npc1, Npc2, Nptn, Npy1r, Npy2r,
Npy6r, Nr2f1, Nr4a2, Nr4a3, Nrcam, Nrdc, Nrep, Nt5dc2, Ntf3, Ntf5, Ntn1, Ntrk2, Ntrk3, Ntsr1, Nxph3, Oca2, Olfm2, Opa1, Optn, Otog, Otop1, Otud7a, Oxr1, P2rx2, Pafah1b1,
Pah, Park7, Parp6, Pcdh15, Pcdh9, Pcdha9, Pcnx4, Pde10a, Pex10, Pex2, Pfdn1, Pfdn5, Pfdn6, Pgam5, Phkb, Phyh, Phyhipl, Pianp, Pitpna, Pitrm1, Pitx3, Pjvk, Pkp4, Pla2g6, Plaa,
Plcb4, Plcl1, Plod2, Plp1, Plxna2, Pmp22, Pole4, Polg, Polr1c, Polr3gl, Postn, Pou3f4, Pou4f1, Pou4f3, Ppargc1a, Ppfia4, Ppm1l, Ppp2r5c, Ppp2r5d, Ppt1, Ppt2, Prdm8, Prepl, Prex2, Prkaa2,
Prkab1, Prkar2b, Prkcg, Prkn, Prnp, Prpf6, Prrt2, Prss2, Prx, Psap, Psma5, Pten, Ptpn4, Ptprd, Ptprg, Ptprr, Ptprz1, Pycr2, Qki, Rab18, Rab3c, Rai1, Rap2b, Rasd2, Reep1,
Reln, Rest, Rgs4, Rhbdf1, Rnd3, Rnf103, Rnf170, Rnf217, Rnf25, Robo3, Rora, Rorb, Rpl27a, Rps6ka3, Rps9, Rreb1, Rtn4r, Runx3, Rxylt1, S1pr2, Sacs, Sall3, Samm50, Sbf2, Scn10a,
Scn1a, Scn1b, Scn4a, Scn8a, Sctr, Scx, Scyl1, Selenop, Senp1, Serpinb5, Setx, Sez6, Sez6l, Sgce, Shank1, Shank2, Shank3, Shc1, Sigmar1, Sil1, Six1, Skor2, Slc12a2, Slc12a6, Slc17a7,
Slc18a2, Slc18a3, Slc19a2, Slc1a3, Slc1a4, Slc20a2, Slc24a5, Slc25a12, Slc25a13, Slc25a32, Slc25a46, Slc26a4, Slc2a1, Slc30a4, Slc38a3, Slc45a4, Slc4a2, Slc6a1, Slc6a3, Slc6a5, Slc6a8, Slc7a10, Slc7a8, Slc8a3, Slc8b1,
Slc9a1, Slc9a6, Slitrk2, Smc6, Smn1, Smpd1, Snap25, Snca, Snph, Sod1, Sod2, Sox2, Sox9, Sp4, Spag17, Spart, Spast, Spg11, Spg21, Spg7, Spred1, Sptbn2, Sptbn4, Sptssb, Srbd1,
Src, Srrm3, Srrm4, Ss18l1, Sstr2, Stard9, Stat1, Stau2, Stim1, Stk36, Stmn2, Stub1, Stx1b, Stxbp5l, Suco, Sult4a1, Sun1, Surf1, Susd4, Svop, Syap1, Syn3, Syne1, Synj1, Syt2,
Syt4, Taco1, Tacr1, Taok3, Tardbp, Tatdn1, Tbp, Tbx10, Tcap, Tcf4, Ten1, Tent5a, Th, Thoc2, Timm23, Timm8a1, Tlr3, Tlr4, Tmco1, Tmem106b, Tmem175, Tmem176b, Tmie, Tmod2, Tmprss3,
Tnc, Tnf, Tnnc1, Tomt, Tor1a, Tpk1, Tpp1, Trak1, Trf, Trib2, Trim2, Trim32, Trim67, Trmt10a, Trmt1l, Trp53, Trpc3, Trpv1, Trpv4, Tsn, Ttl, Ttll7, Ttpa, Tubb4a, Ube2l6,
Ube3a, Ube4b, Ubr1, Uchl1, Ucp2, Ugt8a, Unc5c, Ush1c, Ush1g, Usp14, Usp46, Utp4, Vac14, Vamp1, Vangl2, Vapb, Vcp, Vdr, Vegfa, Vegfb, Vim, Vipr1, Vps13a, Vps13b, Vps35,
Vwa1, Wars1, Wasf1, Washc4, Wdr45, Wdr81, Wfs1, Whrn, Wnt1, Wwox, Ydjc, Yeats2, Zdhhc13, Zdhhc17, Zfp106, Zfp212, Zfp423, Zfp597, Zfp689, Zfp706, Zfp827, Zfyve26, Zic1, Zic3, Zic4,
Zpld1, Zranb1, Zscan10, Zswim6

Exact source: MP:0001516
